positive regulation of protein K63-linked ubiquitination
Mus musculus, Gene Ontology annotations

Any process that activates or increases the frequency, rate or extent of protein K63-linked ubiquitination.

Identifier: GO:1902523
Synonyms: positive regulation of protein K63-linked polyubiquitination; up regulation of protein K63-linked polyubiquitination; up regulation of protein K63-linked ubiquitination; up-regulation of protein K63-linked polyubiquitination; up-regulation of protein K63-linked ubiquitination; upregulation of protein K63-linked polyubiquitination
Parent terms: is a regulation of protein K63-linked ubiquitination; is a positive regulation of protein polyubiquitination
Regulates: positively regulates protein K63-linked ubiquitination
Aspect: biological process
Evidence codes: IEA electronic annotation; IMP mutant phenotype; ISO sequence orthology; ISS sequence or structural similarity

Genes annotated directly (10):
- Ube2n (ubiquitin-conjugating enzyme E2N): involved in, IEA
- Nod2 (nucleotide-binding oligomerization domain containing 2): involved in, ISO
- Ripk2 (receptor (TNFRSF)-interacting serine-threonine kinase 2): involved in, ISS; IEA; ISO
- Ddx3x (DEAD box helicase 3, X-linked): involved in, ISS; ISO
- Cul3 (cullin 3): involved in, IEA; ISO
- Ube2v2 (ubiquitin-conjugating enzyme E2 variant 2): involved in, IEA; ISO
- Kctd10 (potassium channel tetramerisation domain containing 10): involved in, IEA; ISO
- Birc2 (baculoviral IAP repeat-containing 2): involved in, ISS; IEA; ISO
- Ptpn22 (protein tyrosine phosphatase, non-receptor type 22 (lymphoid)): involved in, IMP (happens during response to lipopolysaccharide; occurs in bone marrow macrophage; has input Traf3) PMID:23871208; ISO
- Ube2v1 (ubiquitin-conjugating enzyme E2 variant 1): involved in, ISO
